# GOBP_ISOPENTENYL_DIPHOSPHATE_BIOSYNTHETIC_PROCESS_MEVALONATE_PATHWAY

Organism: Mus musculus
Source: MSigDB 2026.2.Mm, GO biological process

isopentenyl diphosphate biosynthetic process, mevalonate pathway

Members (6):
- Acat2 (acetyl-Coenzyme A acetyltransferase 2)
- Hmgcr (3-hydroxy-3-methylglutaryl-Coenzyme A reductase)
- Hmgcs1 (3-hydroxy-3-methylglutaryl-Coenzyme A synthase 1)
- Mvd (mevalonate (diphospho) decarboxylase)
- Mvk (mevalonate kinase)
- Pmvk (phosphomevalonate kinase)

Exact source: GO:0019287
